# site-specific DNA replication termination at RTS1 barrier

Organism: Schizosaccharomyces pombe
Source: Gene Ontology annotations
Aspect: biological process
Evidence codes: IMP mutant phenotype

A DNA replication termination process that takes place at the RTS1 termination site in the mating type locus, in a specific direction required for subsequent imprinting and mating-type switching.

Genes annotated directly (1):
- rtf1 (RNA polymerase I termination factor Rtf1): involved in, IMP PMID:12840005; IMP PMID:18723894

Identifier: GO:0071171
Parent terms: is a site-specific DNA replication termination; part of mating-type locus imprinting
